histone methacryltransferase activity
Rattus norvegicus, Gene Ontology annotations

Catalysis of the reaction: 2-methylpropenoyl-CoA + L-lysyl-[protein] = N6-methacrylyl-L-lysyl-[protein] + CoA + H+. Methacryl-CoA is a synonym of 2-methylpropenoyl-CoA.

Identifier: GO:0140218
Synonyms: histone 2-methylpropenoyl transferase activity
Parent terms: is a histone modifying activity
Aspect: molecular function
Evidence codes: ISO sequence orthology; ISS sequence or structural similarity

Genes annotated directly (1):
- Hat1 (histone acetyltransferase 1): enables, ISS; ISO
